# usp (ultraspiracle)

Organism: Drosophila melanogaster
Source: TFLink, small-scale evidence

Targets (6):
- Cp15 (Chorion protein 15): DNase I footprinting,inferred by curator [ORegAnno,REDfly]; PMID 20965965, 2120114, 26578589
- Sgs3 (Salivary gland secretion 3): electrophoretic mobility shift assay [REDfly]; PMID 20965965, 9106163
- ng1 (new glue 1): electrophoretic mobility shift assay [REDfly]; PMID 20965965, 9466931
- ng2 (new glue 2): electrophoretic mobility shift assay [REDfly]; PMID 20965965, 9466931
- Sgs8 (Salivary gland secretion 8): electrophoretic mobility shift assay [REDfly]; PMID 20965965, 9106163
- Hsp27 (Heat shock protein 27): electrophoretic mobility shift assay [REDfly]; PMID 15207730, 20965965, 8007953
